Flunarizine
Homo sapiens, Enrichr library IDG Drug Targets 2022

Set type: protein targets of a drug or compound
Resource: https://drugcentral.org/

Genes (38):
- ADORA3 (adenosine A3 receptor)
- ADRA1A (adrenoceptor alpha 1A)
- ADRA1B (adrenoceptor alpha 1B)
- ADRA1D (adrenoceptor alpha 1D)
- ADRA2A (adrenoceptor alpha 2A)
- ADRA2B (adrenoceptor alpha 2B)
- ADRA2C (adrenoceptor alpha 2C)
- CACNA1B (calcium voltage-gated channel subunit alpha1 B)
- CACNA1G (calcium voltage-gated channel subunit alpha1 G)
- CACNA1H (calcium voltage-gated channel subunit alpha1 H)
- CACNA1I (calcium voltage-gated channel subunit alpha1 I)
- CHRM1 (cholinergic receptor muscarinic 1)
- CHRM3 (cholinergic receptor muscarinic 3)
- CHRM4 (cholinergic receptor muscarinic 4)
- CHRM5 (cholinergic receptor muscarinic 5)
- CNR1 (cannabinoid receptor 1)
- DRD1 (dopamine receptor D1)
- DRD2 (dopamine receptor D2)
- DRD3 (dopamine receptor D3)
- HRH1 (histamine receptor H1)
- HTR1A (5-hydroxytryptamine receptor 1A)
- HTR2A (5-hydroxytryptamine receptor 2A)
- HTR2B (5-hydroxytryptamine receptor 2B)
- HTR2C (5-hydroxytryptamine receptor 2C)
- KCNH2 (potassium voltage-gated channel subfamily H member 2)
- KCNK2 (potassium two pore domain channel subfamily K member 2)
- OPRD1 (opioid receptor delta 1)
- OPRK1 (opioid receptor kappa 1)
- OPRM1 (opioid receptor mu 1)
- PGRMC1 (progesterone receptor membrane component 1)
- RCE1 (Ras converting CAAX endopeptidase 1)
- SCN1A (sodium voltage-gated channel alpha subunit 1)
- SCN2A (sodium voltage-gated channel alpha subunit 2)
- SCN3A (sodium voltage-gated channel alpha subunit 3)
- SIGMAR1 (sigma receptor chaperone 1)
- SLC6A2 (solute carrier family 6 member 2)
- SLC6A3 (solute carrier family 6 member 3)
- SLC6A4 (solute carrier family 6 member 4)
